enriched in hepatocyte nuclear factors (I) (M88.1)
Homo sapiens, Blood transcription modules (Li and others, 2014)

Genes (13):
- PIP5K1B (phosphatidylinositol-4-phosphate 5-kinase type 1 beta)
- MNX1 (motor neuron and pancreas homeobox 1)
- HNF4G (hepatocyte nuclear factor 4 gamma)
- FOXA3 (forkhead box A3)
- HNF1B (HNF1 homeobox B)
- LGALS4 (galectin 4)
- MISP (mitotic spindle positioning)
- EPS8L3 (EPS8 signaling adaptor L3)
- MUC13 (mucin 13, cell surface associated)
- CEACAM5 (CEA cell adhesion molecule 5)
- GMDS (GDP-mannose 4,6-dehydratase)
- HNF4A (hepatocyte nuclear factor 4 alpha)
- FOXA2 (forkhead box A2)
